Compounds and their targets, Probes & Drugs
Organism: Homo sapiens

WAY-273335: AMPC (biochemical pActivity 5.45)
WAY-381347: AMPC (biochemical pActivity 5.45)
WAY-307094: AMPC (biochemical pActivity 5.45)
WAY-382667: AMPC (biochemical pActivity 5.45)
PD231816: AMPC (biochemical pActivity 5.45)
PD232765: AMPC (biochemical pActivity 5.45); GFER (biochemical pActivity 5.47)
PD232599: AMPC (biochemical pActivity 5.45); MAPT (biochemical pActivity 5.05)
PD228499: AMPC (biochemical pActivity 5.45); TP53 (biochemical pActivity 4.9); LMNA (biochemical pActivity 5.15)
WAY-275573: AMPC (biochemical pActivity 5.5)
WAY-270770: AMPC (biochemical pActivity 5.5)
WAY-273235: AMPC (biochemical pActivity 5.5)
WAY-303454: AMPC (biochemical pActivity 5.5)
WAY-311685: AMPC (biochemical pActivity 5.5)
H-Tyr-OMe: AMPC (biochemical pActivity 5.5)
PD226454: AMPC (biochemical pActivity 5.5)
PD228048: AMPC (biochemical pActivity 5.5)
PD243088: AMPC (biochemical pActivity 5.5)
WAY-277890: AMPC (biochemical pActivity 5.5); ALDH1A1 (biochemical pActivity 4.65)
PD230069: AMPC (biochemical pActivity 5.5); MAPT (biochemical pActivity 4.78); ADORA2A (biochemical pActivity 6.54)
PD228965: AMPC (biochemical pActivity 5.5); NPSR1 (biochemical pActivity 6.5); FTL (biochemical pActivity 4.25)
PD181920: AMPC (biochemical pActivity 5.52); MGLL (biochemical pActivity 4.7); FAAH (biochemical pActivity 7.44)
YOHIMBIC ACID: AMPC (biochemical pActivity 5.55)
IOCETAMIC ACID: AMPC (biochemical pActivity 5.55)
ISBUFYLLINE: AMPC (biochemical pActivity 5.55)
(+)-Hydrastine: AMPC (biochemical pActivity 5.55)
Monoethylglycinexylidide: AMPC (biochemical pActivity 5.55)
WAY-332276: AMPC (biochemical pActivity 5.55)
WAY-228667: AMPC (biochemical pActivity 5.55)
Chloridazon: AMPC (biochemical pActivity 5.55)
PD148277: AMPC (biochemical pActivity 5.55)
(+)-Lyoniresinol 9'-O-glucoside: AMPC (biochemical pActivity 5.55)
PD227635: AMPC (biochemical pActivity 5.55)
PD228175: AMPC (biochemical pActivity 5.55)
DITOLAMIDE: AMPC (biochemical pActivity 5.55); FTL (biochemical pActivity 4.6)
PD230189: AMPC (biochemical pActivity 5.55); HTT (biochemical pActivity 6.05)
WAY-314997: AMPC (biochemical pActivity 5.55); HTT (biochemical pActivity 6.25); SMN1 (biochemical pActivity 5.9)
PD227154: AMPC (biochemical pActivity 5.55); IMPA1 (biochemical pActivity 6.75); SMN1 (biochemical pActivity 4.75)
WAY-321946: AMPC (biochemical pActivity 5.55); RORC (biochemical pActivity 4.92); GLA (biochemical pActivity 4.3)
WL-134988: AMPC (biochemical pActivity 5.55); RORC (biochemical pActivity 5.45); PYK (biochemical pActivity 4.45)
PD228438: AMPC (biochemical pActivity 5.55); TSHR (biochemical pActivity 5.4); ALDH1A1 (biochemical pActivity 5.05)
